Organism: Danio rerio
Source: FishEnrichr library Phenotype GeneRIF Predicted zscore
Set type: genes predicted for the term from their co-expression with genes already linked to it

Genes (76):
abrab, ahr2, aplnra, bms1, cav1, cd2ap, cdh1, cdx1a, cdx1b, cdx4, cldnb, cldne, clint1a, col12a1b, crabp2b, crb3a, csrp1a, ctsk, cyp17a1, cyp26a1, dlx3b, dock1, draxina, dusp6, egfra,
erbb2, erbb3b, foxc1b, foxq1a, foxq1b, grhl1, il6st, ism1, itgav, jupa, klf2a, krt8, lamb1a, lef1, lgals2a, lrp5, mmp14b, mmp15b, msgn1, musk, mvp, myo1cb, myod1, net1, nox1,
nrarpa, piezo1, pkp2, prdm1a, ptgs2a, slc20a1b, sox10, sox9a, sox9b, spint1a, spns2, stat3, stat6, sulf1, tbx16l, tfap2c, tgfb1a, tnr, tp63, vclb, wnt3a, wnt5b, wwtr1, yap1, ybx1,
zdhhc16a

Gene list: Schwann cell proliferation
